negative regulation of B cell proliferation
Homo sapiens, Harmonizome dataset GO Biological Process Annotations 2023

Any process that stops, prevents or reduces the rate or extent of B cell proliferation. (Gene Ontology, GO_0030889)

Link: http://amigo.geneontology.org/amigo/term/GO_0030889
Set type: biological process
Association: gene-biological process associations from curated gene annotations
Measurement: association by literature curation

Genes (11):
ATM, CD300A, CTLA4, FCGR2B, IL10, LYN, MNDA, RC3H1, TNFRSF13B, TNFRSF21, TYROBP
